GO term: DNA synthesis involved in mitotic DNA replication
Species: Canis lupus familiaris
Database: Gene Ontology annotations
Description: Any DNA biosynthetic process that is involved in mitotic DNA replication.
Identifier: GO:1904860
Synonyms: DNA anabolism involved in DNA replication involved in S phase involved in mitotic cell cycle; DNA anabolism involved in DNA replication involved in S-phase involved in mitotic cell cycle; DNA anabolism involved in mitotic cell cycle DNA replication; DNA anabolism involved in mitotic DNA replication; DNA anabolism involved in mitotic nuclear cell cycle DNA replication; DNA biosynthesis involved in DNA replication involved in S phase involved in mitotic cell cycle
Parent terms: is a DNA synthesis involved in DNA replication; is a mitotic cell cycle process; part of mitotic DNA replication
Aspect: biological process
Evidence codes: IEA electronic annotation

Genes annotated directly (1):
- TK1 (thymidine kinase 1): involved in, IEA
